Organism: Gallus gallus
Source: Gene Ontology annotations
Aspect: molecular function
Evidence codes: IEA electronic annotation

Genes annotated directly (3):
- CBX1 (chromobox 1): enables, IEA
- CBX3 (chromobox 3): enables, IEA
- CBX5 (chromobox 5): enables, IEA

GO term: histone H1K26me2 reader activity
A histone reader that recognizes a histone H1 dimethylated at lysine 26.
Identifier: GO:0160268
Parent terms: is a histone H1 reader activity
